# production of siRNA involved in RNA interference (GO:0030422)

Organism: Drosophila melanogaster
Source: FlyEnrichr library GO Biological Process 2018
Set type: genes annotated to a Gene Ontology biological process

Genes (13):
AGO1 Cbp20 Ars2 drosha Cbp80 Dcr-1 cuff Dcr-2 mRpL44 loqs r2d2 AGO2 Hen1
